Organism: Homo sapiens
Source: Harmonizome dataset GO Molecular Function Annotations 2023
Set type: molecular function
Association: gene-molecular function associations from curated gene annotations
Measurement: association by literature curation

Genes (6):
BAX, BCL2, BCL2L1, IRGM, MCL1, RACK1

Gene list: BH domain binding
Interacting selectively and non-covalently with the Bcl-2 homology (BH) domain of a protein. Bcl-2-related proteins share homology in one to four conserved regions designated the Bcl-2 homology (BH) domains BH1, BH2, BH3 and BH4. These domains contribute at multiple levels to the function of these proteins in cell death and survival. Anti-apoptotic members of the Bcl-2 family have four BH domains (BH1-BH4). Pro-apoptotic members have fewer BH domains. (Gene Ontology, GO_0051400)
Link: http://amigo.geneontology.org/amigo/term/GO:0051400
